Organism: Homo sapiens
Source: Harmonizome dataset GO Biological Process Annotations
Set type: biological process
Association: gene-biological process associations from curated gene annotations
Measurement: association by literature curation

Genes (17):
RNF8, HSPD1, EXOSC6, EXOSC3, MSH2, SWAP70, MSH6, AICDA, CD40LG, EXO1, RNF168, MLH1, BATF, ERCC1, XRCC4, NBN, LIG4

Gene list: somatic diversification of immunoglobulins involved in immune response
The somatic process that results in the generation of sequence diversity of immunoglobulins after induction, and contributes to an immune response. (Gene Ontology, GO_0002208)
Link: http://amigo.geneontology.org/amigo/term/GO:0002208
